microRNA set: negative regulation of cold-induced thermogenesis (GO:0120163)
Species: Mus musculus
Database: miEAA, GO Annotations indirect mature

microRNAs (149):
mmu-let-7b-5p mmu-let-7e-5p mmu-miR-106a-5p mmu-miR-106b-5p mmu-miR-1187 mmu-miR-1188-5p mmu-miR-1192 mmu-miR-1194 mmu-miR-1195 mmu-miR-1198-5p mmu-miR-1199-5p mmu-miR-124-3p mmu-miR-129-5p mmu-miR-130a-3p mmu-miR-130b-3p mmu-miR-132-3p mmu-miR-133a-5p mmu-miR-136-5p mmu-miR-139-5p mmu-miR-140-5p mmu-miR-142a-3p mmu-miR-142a-5p mmu-miR-146a-3p mmu-miR-146a-5p mmu-miR-146b-5p
mmu-miR-148a-3p mmu-miR-148b-3p mmu-miR-149-5p mmu-miR-152-3p mmu-miR-155-5p mmu-miR-17-5p mmu-miR-181a-5p mmu-miR-182-5p mmu-miR-1843a-3p mmu-miR-195a-5p mmu-miR-19b-3p mmu-miR-1a-3p mmu-miR-1b-5p mmu-miR-203-3p mmu-miR-205-5p mmu-miR-206-3p mmu-miR-207 mmu-miR-20a-5p mmu-miR-20b-5p mmu-miR-212-3p mmu-miR-223-3p mmu-miR-26a-5p mmu-miR-27a-3p mmu-miR-27b-3p mmu-miR-297a-5p
mmu-miR-297b-3p mmu-miR-297b-5p mmu-miR-297c-5p mmu-miR-298-5p mmu-miR-299a-3p mmu-miR-301a-3p mmu-miR-301b-3p mmu-miR-3065-5p mmu-miR-3089-5p mmu-miR-3097-5p mmu-miR-30a-5p mmu-miR-30b-5p mmu-miR-30c-5p mmu-miR-30d-5p mmu-miR-30e-5p mmu-miR-3102-5p mmu-miR-323-5p mmu-miR-324-3p mmu-miR-329-3p mmu-miR-335-5p mmu-miR-340-5p mmu-miR-342-3p mmu-miR-34a-3p mmu-miR-34a-5p mmu-miR-34b-5p
mmu-miR-34c-5p mmu-miR-362-3p mmu-miR-362-5p mmu-miR-363-5p mmu-miR-369-3p mmu-miR-374b-5p mmu-miR-377-3p mmu-miR-380-3p mmu-miR-381-3p mmu-miR-384-5p mmu-miR-3971 mmu-miR-425-5p mmu-miR-449a-5p mmu-miR-449b mmu-miR-449c-5p mmu-miR-450b-5p mmu-miR-466a-3p mmu-miR-466a-5p mmu-miR-466b-3p mmu-miR-466c-3p mmu-miR-466d-3p mmu-miR-466d-5p mmu-miR-466e-3p mmu-miR-466e-5p mmu-miR-466f-3p
mmu-miR-466h-3p mmu-miR-466h-5p mmu-miR-466i-3p mmu-miR-466i-5p mmu-miR-466j mmu-miR-466k mmu-miR-466l-5p mmu-miR-466m-3p mmu-miR-466m-5p mmu-miR-466n-5p mmu-miR-466o-3p mmu-miR-466p-3p mmu-miR-466p-5p mmu-miR-466q mmu-miR-467f mmu-miR-467g mmu-miR-491-5p mmu-miR-495-3p mmu-miR-503-5p mmu-miR-5101 mmu-miR-511-3p mmu-miR-511-5p mmu-miR-5129-5p mmu-miR-539-3p mmu-miR-541-5p
mmu-miR-592-5p mmu-miR-599 mmu-miR-6516-3p mmu-miR-665-3p mmu-miR-669a-3-3p mmu-miR-669a-3p mmu-miR-669c-3p mmu-miR-669e-3p mmu-miR-669m-3p mmu-miR-669m-5p mmu-miR-669n mmu-miR-669o-3p mmu-miR-671-5p mmu-miR-672-3p mmu-miR-675-3p mmu-miR-703 mmu-miR-706 mmu-miR-709 mmu-miR-710 mmu-miR-721 mmu-miR-770-3p mmu-miR-876-3p mmu-miR-876-5p mmu-miR-93-5p
